GO term: RNA methylation
Species: Candida tropicalis MYA-3404
Database: Gene Ontology annotations
Description: Posttranscriptional addition of a methyl group to either a nucleotide or 2'-O ribose in a polyribonucleotide. Usually uses S-adenosylmethionine as a cofactor.
Identifier: GO:0001510
Parent terms: is a RNA modification; is a macromolecule methylation
Child terms with annotated genes: tRNA methylation (1)
Aspect: biological process
Evidence codes: IEA electronic annotation

Genes annotated directly: acts upstream of or within, IEA (4):
SPB1, CTRG_05839, CTRG_05604, CTRG_01720

Further genes annotated to more specific terms (1):
- CTRG_05956 (tRNA 1-methyladenosine methyltransferase subunit)
